Organism: Rattus norvegicus
Source: Gene Ontology annotations
Aspect: biological process
Evidence codes: ISO sequence orthology

Genes annotated directly (3):
- Foxp3 (forkhead box P3): involved in, ISO
- Phlpp1 (PH domain and leucine rich repeat protein phosphatase 1): involved in, ISO
- Runx1 (RUNX family transcription factor 1): involved in, ISO

Further genes annotated to more specific terms (6):
Cblb, Cd3e, Cd86, Itch, Lilrb4, Nr5a2

GO term: regulation of T cell anergy
Any process that modulates the frequency, rate, or extent of T cell anergy.
Identifier: GO:0002667
Synonyms: regulation of T lymphocyte anergy; regulation of T-cell anergy; regulation of T-lymphocyte anergy
Parent terms: is a regulation of T cell tolerance induction; is a regulation of lymphocyte anergy
Regulates: regulates T cell anergy
Child terms with annotated genes: negative regulation of T cell anergy (1); positive regulation of T cell anergy (6)
